Organism: Homo sapiens
Source: Harmonizome dataset Pathway Commons Protein-Protein Interactions
Set type: interacting protein
Association: protein-protein associations from low-throughput or high-throughput protein-protein interaction data
Measurement: association by data aggregation

Genes (70):
- AIMP1 (aminoacyl tRNA synthetase complex interacting multifunctional protein 1)
- AIMP2 (aminoacyl tRNA synthetase complex interacting multifunctional protein 2)
- APOB (apolipoprotein B)
- C1QBP (complement C1q binding protein)
- CCDC180 (coiled-coil domain containing 180)
- DARS1 (aspartyl-tRNA synthetase 1)
- DDX21 (DExD-box helicase 21)
- DDX28 (DEAD-box helicase 28)
- DDX49 (DEAD-box helicase 49)
- DHX30 (DExH-box helicase 30)
- DHX9 (DExH-box helicase 9)
- DNM2 (dynamin 2)
- EEF1E1 (eukaryotic translation elongation factor 1 epsilon 1)
- EIF2AK2 (eukaryotic translation initiation factor 2 alpha kinase 2)
- EIF4A1 (eukaryotic translation initiation factor 4A1)
- EPRS1 (glutamyl-prolyl-tRNA synthetase 1)
- FARS2 (phenylalanyl-tRNA synthetase 2, mitochondrial)
- GEMIN4 (gem nuclear organelle associated protein 4)
- HARS2 (histidyl-tRNA synthetase 2, mitochondrial)
- HNF4A (hepatocyte nuclear factor 4 alpha)
- HNRNPR (heterogeneous nuclear ribonucleoprotein R)
- IARS1 (isoleucyl-tRNA synthetase 1)
- ILF2 (interleukin enhancer binding factor 2)
- ILF3 (interleukin enhancer binding factor 3)
- IVNS1ABP (influenza virus NS1A binding protein)
- KARS1 (lysyl-tRNA synthetase 1)
- KHSRP (KH-type splicing regulatory protein)
- KRT8 (keratin 8)
- LARS1 (leucyl-tRNA synthetase 1)
- LGSN (lengsin, lens protein with glutamine synthetase domain)
- LIN28B (lin-28 RNA binding posttranscriptional regulator B)
- LRRC59 (leucine rich repeat containing 59)
- LSM3 (LSM3 homolog, U6 small nuclear RNA and mRNA degradation associated)
- LYAR (Ly1 antibody reactive)
- MARS1 (methionyl-tRNA synthetase 1)
- MCM3 (minichromosome maintenance complex component 3)
- NARS2 (asparaginyl-tRNA synthetase 2, mitochondrial)
- NOLC1 (nucleolar and coiled-body phosphoprotein 1)
- NRF1 (nuclear respiratory factor 1)
- OLA1 (Obg like ATPase 1)
- PABPN1 (poly(A) binding protein nuclear 1)
- PICALM (phosphatidylinositol binding clathrin assembly protein)
- PRMT1 (protein arginine methyltransferase 1)
- PSMC6 (proteasome 26S subunit, ATPase 6)
- PTCD3 (pentatricopeptide repeat domain 3)
- QARS
- RARS1 (arginyl-tRNA synthetase 1)
- RBM17 (RNA binding motif protein 17)
- RBMXL2 (RBMX like 2)
- SDCBP (syndecan binding protein)
- SDCCAG8 (SHH signaling and ciliogenesis regulator SDCCAG8)
- SEC31B (SEC31 homolog B, COPII component)
- SERBP1 (SERPINE1 mRNA binding protein 1)
- SLC25A1 (solute carrier family 25 member 1)
- SNRNP200 (small nuclear ribonucleoprotein U5 subunit 200)
- SNRPB (small nuclear ribonucleoprotein polypeptides B and B1)
- SOX2 (SRY-box transcription factor 2)
- SRP14 (signal recognition particle 14)
- SSB (small RNA binding exonuclease protection factor La)
- STAU1 (staufen double-stranded RNA binding protein 1)
- SYNCRIP (synaptotagmin binding cytoplasmic RNA interacting protein)
- TAB1 (TGF-beta activated kinase 1 (MAP3K7) binding protein 1)
- TAB3 (TGF-beta activated kinase 1 (MAP3K7) binding protein 3)
- TARS1 (threonyl-tRNA synthetase 1)
- THRAP3 (thyroid hormone receptor associated protein 3)
- USP10 (ubiquitin specific peptidase 10)
- YBX1 (Y-box binding protein 1)
- YBX2 (Y-box binding protein 2)
- YBX3 (Y-box binding protein 3)
- ZC3HAV1 (zinc finger CCCH-type containing, antiviral 1)

Gene list: SEPSECS
Sep (O-phosphoserine) tRNA:Sec (selenocysteine) tRNA synthase. The amino acid selenocysteine is the only amino acid that does not have its own tRNA synthetase. Instead, this amino acid is synthesized on its cognate tRNA in a three step process. The protein encoded by this gene catalyzes the third step in the process, the conversion of O-phosphoseryl-tRNA(Sec) to selenocysteinyl-tRNA(Sec).[provided by RefSeq, Mar 2011] (NCBI Entrez Gene Database, 51091)
Link: http://www.ncbi.nlm.nih.gov/gene/51091
